Transcription factor: ZBED5 (zinc finger BED-type containing 5)
Species: Homo sapiens
Database: DoRothEA, low-confidence levels D and E
Confidence scale: A (highest, curated) to E (lowest, predicted from motifs or co-expression)

Confidence E, positive mode of regulation (395):
AARSD1, ABHD18, ACTR5, ACVR2A, ADAT2, ADNP, AHI1, AKAP10, AKAP8, ALG10B, ALG13, ALG6, ANAPC4, ANAPC5, ANGEL2, ANKRD10, ANKRD49, AP4B1, ARGLU1, ARIH2, ARMCX5, BBIP1, BBS4, BCLAF1, BCLAF3,
BRWD1, BTN2A1, C15orf40, C1orf52, C5orf34, CBX5, CCAR1, CCDC14, CCDC174, CCDC66, CCDC82, CCNL1, CCNL2, CCNT2, CDC16, CDK13, CDK5RAP1, CEP43, CEP44, CEP95, CERS5, CHIC1, CHTOP, CLK2, CLK4,
CMTR1, CMTR2, CNPY2, COA1, COA5, COG3, COMMD3, CPSF6, CPSF7, CRAMP1, CREBZF, CRYGS, CWF19L1, DCAF16, DCAF8, DDHD1, DDX17, DDX20, DHX57, DMTF1, DNAJB14, DNAJC10, DOP1A, DPH1, DRC3,
DUT, EDRF1, EIF2B1, ELMOD2, EP400, EPC1, EPM2AIP1, ERCC3, ETAA1, EXOC1, EXOSC10, EXOSC8, EXOSC9, FAM133B, FANCL, FBXO22, FBXO3, FNTA, FPGT, FSAF1, FUBP1, FUS, G2E3, GCFC2, GEMIN2,
GLMN, GNPDA2, GNRH1, GOPC, GORAB, GPALPP1, GPATCH1, GPATCH2, GPS2, GTF2IRD2B, HARS2, HAUS6, HECTD2, HELQ, HIKESHI, HNRNPA1L2, HNRNPUL2, HSF2, HSPBAP1, IFT25, IFT81, ILKAP, IMMP1L, INO80D, INTS6L,
IQCB1, IST1, KANSL2, KHDC4, KIAA0753, KIN, KMT5B, LATS1, LINS1, LIPT1, LRCH3, LRRC39, LRRC49, LSM8, LUC7L2, LUC7L3, MAP3K7, MAPK8IP3, MAPKAPK5, MARCHF7, MBD4, MBIP, MDC1, MDM4, MED23,
MED4, MED6, METTL14, METTL17, METTL3, MFSD8, MITD1, MIX23, MLH3, MON2, MSANTD2, MSL1, MSTO1, MTERF4, MTF2, MTHFD2L, MTX3, MUTYH, MYSM1, N4BP2L2, NAA16, NAE1, NAGK, NCBP1, NGDN,
NOC3L, NOL8, NR2C1, NR2C2, NRDE2, NSMCE4A, NUP42, OGA, ORC2, ORC4, ORMDL1, OSGEP, PABIR2, PAN3, PARP6, PAXBP1, PCF11, PEX1, PGGT1B, PHF11, PHF12, PHIP, PIAS2, PIAS3, PMS1,
PNN, POC5, POLI, POLR3F, POT1, PPHLN1, PPWD1, PRDM2, PRP4K, PRPF3, PRPF38A, PRPF39, PRR3, PSMA3, PSMC6, PSME3IP1, PTBP2, PTCD3, PWWP2A, PYROXD1, R3HCC1L, RAB28, RALGAPA1, RAPGEF6, RBAK,
RBBP6, RBM22, RBM25, RBM26, RBM28, RBM34, RBM39, RBM45, RBM5, RCOR3, RELCH, REV1, RFXAP, RIC3, RMP64, RPAP2, RPP30, RSBN1L, RSRC2, RTTN, RUFY2, RUFY3, RWDD3, RXRB, SDR39U1,
SEC22A, SECISBP2, SENP6, SETD4, SETDB1, SFPQ, SLC25A14, SLF2, SMARCAD1, SMARCD3, SNX14, SNX15, SREK1, SRRM1, SRSF1, SRSF10, SRSF11, SRSF2, SRSF5, STRADA, SUN1, SUPT20H, SUPT7L, TADA2A, TAF11,
TARDBP, TASOR, TBP, TCERG1, TDG, TEX10, THAP6, THEM4, THOC1, THUMPD2, TIA1, TIGD1, TM2D1, TMEM161B, TMEM168, TMEM67, TNRC6A, TPP2, TRAPPC13, TRAPPC2, TRAPPC6B, TRDMT1, TRIM13, TRIM52, TRMT10B,
TRMT11, TRMT13, TRMU, TTC13, TTC31, TTC32, TYW5, U2SURP, UBA3, UBA5, UHRF2, UNK, UQCC6, USP15, USP16, USP20, USP45, USPL1, UTP6, VCPKMT, VMA21, VPS36, VPS54, WDR33, WDR41,
WDR75, XPA, YAE1, YTHDC2, ZBTB25, ZBTB26, ZCCHC8, ZCCHC9, ZDHHC6, ZFC3H1, ZFP62, ZFX, ZMIZ2, ZMYM1, ZMYM6, ZNF10, ZNF12, ZNF133, ZNF136, ZNF140, ZNF169, ZNF18, ZNF182, ZNF195, ZNF202,
ZNF207, ZNF224, ZNF226, ZNF26, ZNF280C, ZNF292, ZNF300, ZNF302, ZNF354B, ZNF397, ZNF419, ZNF431, ZNF439, ZNF44, ZNF440, ZNF461, ZNF502, ZNF512, ZNF518A, ZNF527, ZNF529, ZNF549, ZNF559, ZNF596, ZNF606,
ZNF638, ZNF655, ZNF662, ZNF7, ZNF700, ZNF721, ZNF736, ZNF75A, ZNF782, ZNF783, ZNF785, ZNF789, ZNF799, ZNF84, ZNF875, ZNG1E, ZNG1F, ZRANB2, ZSCAN26, ZSCAN30
